Transcription factor: HOXD13 (homeobox D13)
Species: Homo sapiens
Database: DoRothEA, low-confidence levels D and E
Confidence scale: A (highest, curated) to E (lowest, predicted from motifs or co-expression)

Confidence E, positive mode of regulation (647):
SELP, SPATA31D4, NKX2-3, SPATA31D3, CNTN4, BPIFA1, TICRR, SLCO6A1, LBHD1, PPP3CC, DDI1, FCRL2, KRT32, STRIP2, COLQ, KRTAP4-8, WRN, ZGRF1, STATH, IL26, BPIFA3, OPRPN, ZNF711, USP40, ZMYM2,
SIX6, MYOD1, LAPTM4A, MSRA, CPN1, NOVA1, PTPRN, GRAMD1B, ATP6AP1L, PMP22, PTH, GPR6, GARIN3, DEFB125, NABP1, BMP10, RTN3, LCE1F, AMZ1, AQP12B, RUNX1T1, NHLH2, LY86, TTBK1, SLCO1B1,
NEB, FBXO4, NF1, MID2, XDH, TEKT5, CFB, C10orf90, PTPN4, ALPK1, SPRR4, KRT38, PPP1R2C, TBATA, THSD7A, TDRD3, SEPHS2, FAM131A, SLC4A4, NUFIP1, LHX3, HOXC13, CCNB3, LIPA, DNPEP,
SERINC4, BMP4, IQCF3, SRSF11, RALGAPA1, FN1, SIM1, CACNA1D, CCDC88C, CYP2E1, KRT74, OR13C3, ADAM30, TFAP2A, HAO1, GRIA2, PAX2, IL36A, CTSV, SUB1, SLC25A37, PDCL2, DEFB108B, GAA, SEMA3C,
HEMGN, CTSG, KRTAP1-5, SPRR3, BANF2, DDX39A, THPO, SNX29, GALNT12, CIMIP1, ATRIP, PDE6B, PLA2G2F, KRTAP1-1, IL36G, NET1, HOXA13, KRTAP3-3, SPACA7, TSBP1, CSN3, CST9L, XPR1, ARHGAP11B, ST8SIA6,
SPART, ITGB2, OR11H6, LRRC8B, F9, PRDM15, TMCO5A, PDC, PLEK, DIXDC1, GUCY2C, KRTAP4-7, COL14A1, AGXT2, MAP2K1, ABL2, TOX, ISX, TRIOBP, ELF2, HOMEZ, ASTN1, CENPC, UGT3A1, SLC13A2,
KRT83, HOXC11, LCE3D, IER3, REG4, KRT33B, H3C7, ZFR, OR1E1, SLC51A, LRRTM3, SPZ1, SEPSECS, BOK, NBEAL1, UNCX, SPEM2, ELAC2, LEF1, RFPL1, LCE6A, DMRT3, CHD9, PSKH1, NDFIP1,
ELMO2, PADI3, RSPO2, SERPINB4, MED19, ALDH8A1, CXCL8, PLOD3, ANKRD40, NAIF1, KRTAP9-3, CDX2, ATP5F1B, SMIM8, ZIC5, CSN1S1, OR13C5, PCM1, PPP1R3C, NOXRED1, AMY1B, SPMAP2, MYH11, KRIT1, KRTAP8-1,
MROH2A, MRTFB, FLRT3, PSME4, PMCH, LCE2D, OTOP2, ALPI, LRRC37A, BRS3, ADAM28, CRIPAK, KRTAP3-2, CIMIP4, DEFB118, HGSNAT, SKA1, FETUB, SERPINB3, ABHD3, ATM, TMPRSS11B, FRK, CAPN9, JAG1,
MT4, OR14A16, DEFB119, OR51F1, GUCA2B, AWAT2, RAB5B, TMX2, EXOC4, TLX1, TMEM270, RIT2, HS6ST2, SLC25A31, NEK11, COQ7, RPTN, NAT10, CDSN, SAA2-SAA4, RNF220, SLC45A3, UNC93A, SPACA3, STRC,
OR13C2, USP6NL, HOXB13, FXYD7, IGFL1, ZNG1E, BCAS1, GLRX3, PRDX1, TJP2, GMPS, ADAM17, LCN8, DPPA4, MVK, SEMG1, CXorf51B, GCG, MS4A15, SLFN12L, DGKK, LCE1E, ILF2, ABCC1, FAM50A,
GK2, UGT2B10, NXPH1, SEMG2, OR6C6, KRTAP4-6, SPINK8, BAK1, RADIL, GRIPAP1, SLC2A2, LTA4H, NINL, DARS2, ARL17B, SGTB, KRTAP9-4, OPA3, C19orf53, ZNF48, HDAC4, TMEM201, ABCB5, OS9, FAM86B1,
DNM2, SULF1, HTR5A, FNDC8, ENTREP1, HTR2C, SLC10A2, CCER1, IARS2, SERPINB12, SERPINA7, SERINC1, FBXL22, MMD2, PGLYRP4, ITPRID2, ELL3, DMRTB1, PRAC1, MOBP, LRRC10, SETDB1, ZNF280B, SEPTIN4, NRXN2,
RPS19, ZNF41, CAPN2, STIM1, FHL1, LTBP4, PSD3, PLEKHM3, E2F5, EBLN1, ACSL1, SPEM1, TMIGD1, IMPDH2, CLGN, KIF2B, GSAP, PDE4D, TAF3, TNPO3, LCE1B, BAZ1A, HYPK, SLC17A4, ZNF547,
ADGRF3, CBY2, MS4A3, GUCA1A, MON2, FAM163A, CELF6, IVL, CYLC1, PNMA5, ASXL1, NOD1, PPOX, DLEC1, GOLGA6L2, STARD13, CHN2, TBC1D21, FHAD1, LRRC37A3, UGT2A3, CD5L, FBXO27, HAND1, FOXA2,
ACADM, NRXN1, AKR1C2, SERTM2, STAM, ERG, DMRT1, H2AZ2, DLG2, TTN, SLC22A6, ST7, CFAP92, PRR34, ZBTB7C, KRTAP1-3, ACCSL, TEX55, KIF12, OR4A5, ERMARD, ATOH1, CABS1, DND1, HMGB4,
NEDD4, KRT75, RAET1L, MRO, STON2, CACNA1A, MUC7, CLEC4D, IDO1, DNAJB8, A1CF, FSCB, ZFP82, CDH22, PPM1K, PDHA2, KRTAP11-1, BARHL2, JAKMIP2, COQ9, REEP3, UMOD, DSCR4, NCEH1, NRXN3,
PDCL, PHAX, UBAP2, BCORL1, CCL11, CYP11B2, SLC35A3, XXYLT1, SERPINB11, TNFRSF11A, ZNF681, PLK5, UBE2W, COG5, GGTLC1, CFAP69, HOXA11, ZNRF4, CFHR5, PRB2, CDR2L, C1orf94, ECHDC1, HACD3, ZIC3,
IFRD1, DMPK, SRRM1, N4BP2L1, SERPINA4, GARIN5B, HEPH, OTOS, NDUFB6, CHIA, SLITRK1, SIGLECL1, PRKCZ, OR52A1, ZNF513, CTXN3, C3orf22, NR0B1, TMPRSS11F, PRODH2, PRKAG2, ADH7, VOPP1, RPL10L, SRSF8,
DNAJB5, HEXA, CNTNAP5, LSMEM1, SLC9B1, TCL1A, ARHGAP32, DIS3L2, DACH2, FHL2, MLST8, OR1K1, FEZF2, OSBP, COP1, C10orf67, RCAN1, SH3D19, NRBP2, ABI2, DEFA1B, ZNF875, OR2T6, CR1, CARD10,
PLPPR5, C2, SPATA3, PGK2, LRRC69, SLC5A12, MTUS1, LCA5, BRD3, KRTAP4-12, ACTA2, CLEC2A, DOCK9, GH2, NEUROD6, OR2A14, DEFB134, BAG6, SPPL2C, ZNF283, IL32, PARPBP, TRIO, COMMD5, OTOP3,
HHAT, SPATA31D1, SYNRG, RSRC2, CCDC185, OR6C68, LCE2C, FBF1, MGST3, OTX2, PTPRQ, PRR9, SPACA1, BIRC2, DIP2B, SOHLH1, GOLGA5, C16orf78, AKR1C1, KRTAP3-1, HOXD10, LCE2A, SPINK4, TESK2, GARIN6,
ZNF215, NUMB, H2BC9, ADAM2, BEND6, BLZF1, GBF1, CCDC70, UGT1A7, MARCHF11, BTBD3, SPATA16, ANKRD30A, OR5K2, SRBD1, TYSND1, ESRRG, WBP1L, LGALS4, KRT33A, POU3F4, CENPL, DMD, EPB41L2, IL10RB,
DEFA5, ELK4, KRTAP4-9, SPMIP9, LCE1D, RPRD1B, LOX, EVI2B, GSTA3, TEX44, FMR1NB, CYLC2, HCRT, C5orf24, DMRTC2, SLC22A5, PLPPR1, CHST10, FAM25A, PPP1R12B, ENOX1, PLCZ1, SUGT1, INS, PAIP2B,
AKR1C3, PROK1, HPGDS, MS4A12, CGGBP1, SLC17A6, LNX1, RBM4, DEFA6, TRAF4, DAZL, FRYL, GJA8, SEC22A, RTN1, ACTL9, TKTL2, ZNF517, OR10H4, HTR3B, NDN, DEFB123, SRPK2, ARL4D, GZMB,
CACNG2, TAFA1, PAPOLB, MMAB, N4BP2L2, OR5D14, SMR3B, CLPSL1, ACACA, LGI4, MBL2, OAS3, G6PC2, SLC25A25, FSHB, TCF4, ATP13A5, RBBP8, SPRR2B, GPALPP1, VPS13C, RSRC1
